Organism: Mus musculus
Source: miEAA, miRWalk GO mature

microRNAs (8):
mmu-miR-125b-5p, mmu-miR-30a-5p, mmu-miR-30b-5p, mmu-miR-30c-5p, mmu-miR-30d-5p, mmu-miR-30e-5p, mmu-mir-483, mmu-miR-483-5p

microRNA set: GO0060707 trophoblast giant cell differentiation
